Curated Gene Ontology annotations of one organism
Evidence codes: ISS sequence or structural similarity

membrane (cellular component, GO:0016020)
- rho (Rhodopsin): located in, ISS

photoreceptor disc membrane (cellular component, GO:0097381)
- rho: located in, ISS

plasma membrane (cellular component, GO:0005886)
- rho: located in, ISS

11-cis retinal binding (molecular function, GO:0005502)
- rho: enables, ISS

G protein-coupled photoreceptor activity (molecular function, GO:0008020)
- rho: enables, ISS

G protein-coupled opsin signaling pathway (biological process, GO:0016056)
- rho: involved in, ISS

absorption of visible light (biological process, GO:0016038)
- rho: involved in, ISS

transducin-mediated opsin signaling pathway (biological process, GO:0141190)
- rho: involved in, ISS

Organism: Sardina pilchardus
